# calcium-dependent protein serine/threonine phosphatase activity

Organism: Xenopus laevis
Source: Gene Ontology annotations
Aspect: molecular function
Evidence codes: IEA electronic annotation

Catalysis of the reactions: protein serine phosphate + H2O = protein serine + phosphate; and protein threonine phosphate + H2O = protein threonine + phosphate. These reactions require the presence of calcium ions.

Genes annotated directly: enables, IEA (5):
- ppp3ca.L (protein phosphatase 3, catalytic subunit, alpha isozyme L homeolog)
- ppp3ca.S (protein phosphatase 3, catalytic subunit, alpha isozyme S homeolog)
- ppp3cb.L (protein phosphatase 3, catalytic subunit, beta isozyme L homeolog)
- ppp3cc.L (protein phosphatase 3, catalytic subunit, gamma isozyme L homeolog)
- ppp3cc.S (protein phosphatase 3, catalytic subunit, gamma isozyme S homeolog)

Identifier: GO:0004723
Synonyms: calcium-dependent protein serine/threonine phosphatase, intrinsic catalyst activity
Parent terms: is a protein serine/threonine phosphatase activity
Child terms with annotated genes: calmodulin-dependent protein phosphatase activity (5)
